# SMC1A (structural maintenance of chromosomes 1A) (part 4 of 7)

Organism: Homo sapiens
Source: GTRD 20.06
Method: at least one ChIP-seq meta-cluster of the factor in the promoter, -1000 to +100 bp from the transcription start site

Bound genes, continued:
ENSG00000277922, ENSG00000277981, ENSG00000278013, ENSG00000278039, ENSG00000278041, ENSG00000278050, ENSG00000278077, ENSG00000278144, ENSG00000278324, ENSG00000278333, ENSG00000278593, ENSG00000278791, ENSG00000278876, ENSG00000278893, ENSG00000278901, ENSG00000278922, ENSG00000278928, ENSG00000278934, ENSG00000278941, ENSG00000278952, ENSG00000278962, ENSG00000278966, ENSG00000278982, ENSG00000278986, ENSG00000278993,
ENSG00000278999, ENSG00000279014, ENSG00000279029, ENSG00000279030, ENSG00000279035, ENSG00000279036, ENSG00000279040, ENSG00000279048, ENSG00000279063, ENSG00000279066, ENSG00000279068, ENSG00000279086, ENSG00000279114, ENSG00000279122, ENSG00000279125, ENSG00000279135, ENSG00000279140, ENSG00000279164, ENSG00000279174, ENSG00000279204, ENSG00000279205, ENSG00000279212, ENSG00000279227, ENSG00000279229, ENSG00000279250,
ENSG00000279253, ENSG00000279259, ENSG00000279271, ENSG00000279283, ENSG00000279296, ENSG00000279300, ENSG00000279304, ENSG00000279306, ENSG00000279320, ENSG00000279322, ENSG00000279334, ENSG00000279340, ENSG00000279368, ENSG00000279369, ENSG00000279378, ENSG00000279384, ENSG00000279393, ENSG00000279407, ENSG00000279410, ENSG00000279422, ENSG00000279430, ENSG00000279446, ENSG00000279450, ENSG00000279491, ENSG00000279498,
ENSG00000279504, ENSG00000279520, ENSG00000279539, ENSG00000279584, ENSG00000279588, ENSG00000279599, ENSG00000279601, ENSG00000279609, ENSG00000279613, ENSG00000279631, ENSG00000279637, ENSG00000279641, ENSG00000279660, ENSG00000279673, ENSG00000279689, ENSG00000279691, ENSG00000279692, ENSG00000279698, ENSG00000279708, ENSG00000279711, ENSG00000279719, ENSG00000279742, ENSG00000279753, ENSG00000279757, ENSG00000279775,
ENSG00000279781, ENSG00000279799, ENSG00000279827, ENSG00000279840, ENSG00000279858, ENSG00000279865, ENSG00000279877, ENSG00000279879, ENSG00000279884, ENSG00000279886, ENSG00000279901, ENSG00000279907, ENSG00000279945, ENSG00000279977, ENSG00000279983, ENSG00000280022, ENSG00000280032, ENSG00000280040, ENSG00000280046, ENSG00000280050, ENSG00000280053, ENSG00000280068, ENSG00000280132, ENSG00000280134, ENSG00000280136,
ENSG00000280138, ENSG00000280139, ENSG00000280155, ENSG00000280161, ENSG00000280177, ENSG00000280186, ENSG00000280194, ENSG00000280211, ENSG00000280212, ENSG00000280233, ENSG00000280277, ENSG00000280302, ENSG00000280303, ENSG00000280304, ENSG00000280320, ENSG00000280326, ENSG00000280331, ENSG00000280359, ENSG00000280362, ENSG00000280379, ENSG00000280400, ENSG00000280401, ENSG00000280426, ENSG00000280431, ENSG00000280440,
ENSG00000280537, ENSG00000280607, ENSG00000280671, ENSG00000280734, ENSG00000280744, ENSG00000280778, ENSG00000280852, ENSG00000280890, ENSG00000280893, ENSG00000280916, ENSG00000280987, ENSG00000281010, ENSG00000281039, ENSG00000281126, ENSG00000281162, ENSG00000281311, ENSG00000281348, ENSG00000281501, ENSG00000281656, ENSG00000281676, ENSG00000281741, ENSG00000281808, ENSG00000281937, ENSG00000282199, ENSG00000282278,
ENSG00000282501, ENSG00000282527, ENSG00000282682, ENSG00000282718, ENSG00000282827, ENSG00000282836, ENSG00000282840, ENSG00000282870, ENSG00000282988, ENSG00000282995, ENSG00000282996, ENSG00000283000, ENSG00000283010, ENSG00000283138, ENSG00000283142, ENSG00000283143, ENSG00000283147, ENSG00000283162, ENSG00000283186, ENSG00000283189, ENSG00000283196, ENSG00000283224, ENSG00000283233, ENSG00000283245, ENSG00000283263,
ENSG00000283299, ENSG00000283316, ENSG00000283321, ENSG00000283332, ENSG00000283352, ENSG00000283411, ENSG00000283430, ENSG00000283440, ENSG00000283451, ENSG00000283467, ENSG00000283515, ENSG00000283528, ENSG00000283563, ENSG00000283577, ENSG00000283580, ENSG00000283590, ENSG00000283619, ENSG00000283627, ENSG00000283635, ENTPD1, ENTPD1-AS1, ENTPD2, ENTPD3-AS1, ENTPD4, ENTPD6,
ENTPD7, ENTPD8, ENTR1, ENTREP2, ENTREP3, ENY2, EOGT, EOLA2, EOLA2-DT, EOMES, EP300, EP300-AS1, EP400, EP400P1, EPAS1, EPB41, EPB41L1, EPB41L2, EPB41L3, EPB41L4A, EPB41L4A-DT, EPB41L4B, EPB41L5, EPC1, EPC1-AS1,
EPC2, EPCAM, EPCIP-AS1, EPDR1, EPG5, EPHA1, EPHA10, EPHA2, EPHA3, EPHA4, EPHA5, EPHA5-AS1, EPHA6, EPHB1, EPHB2, EPHB3, EPHB4, EPHB6, EPHX1, EPHX2, EPM2A, EPM2A-DT, EPM2AIP1, EPN1, EPN2,
EPN2-AS1, EPN3, EPO, EPOR, EPPIN, EPRS1, EPS15, EPS15-AS1, EPS15L1, EPS8, EPS8L1, EPS8L2, EPSTI1, EPYC, ERAL1, ERAP1, ERBB2, ERBB3, ERBB4, ERBIN, ERC1, ERC2, ERCC1, ERCC3, ERCC4,
ERCC5, ERCC6, ERCC6L2, ERCC6L2-AS1, ERCC8, EREG, ERF, ERFE, ERG, ERGIC1, ERGIC2, ERGIC3, ERH, ERI1, ERI2, ERI3, ERICH1, ERICH3, ERICH6, ERICH6-AS1, ERLEC1, ERLIN1, ERLIN2, ERLN, ERMAP,
ERMARD, ERMN, ERMP1, ERN1, ERO1A, ERO1B, ERP27, ERP29, ERRFI1, ERV3-1, ERVK3-1, ESAM, ESAM-AS1, ESCO1, ESF1, ESPL1, ESPN, ESPNL, ESR1, ESR2, ESRP1, ESRP2, ESRRA, ESRRB, ESS2,
ESYT1, ESYT2, ETF1, ETFBKMT, ETFDH, ETFRF1, ETHE1, ETNK1, ETNK1-DT, ETNK2, ETNPPL, ETS1, ETS2, ETV1, ETV2, ETV3, ETV5, ETV6, EVA1A, EVA1A-AS, EVA1B, EVA1C, EVC, EVI2A, EVL,
EVPL, EVPLL, EVX1, EVX1-AS, EWSAT1, EWSR1, EXD1, EXD2, EXD3, EXO1, EXO5, EXOC2, EXOC3, EXOC3L1, EXOC3L4, EXOC4, EXOC5, EXOC6B, EXOC7, EXOC8, EXOG, EXOSC1, EXOSC10, EXOSC3, EXOSC4,
EXOSC5, EXOSC6, EXOSC7, EXOSC9, EXT1, EXT2, EXTL2, EXTL3, EXTL3-AS1, EYA1, EYA2, EYA3, EYA4, EYS, EZH1, EZH2, EZR, EZR-AS1, F11-AS1, F11R, F12, F13A1, F2R, F2RL1, F2RL2,
F3, F5, F8, FA2H, FAABTP, FAAH, FAAP100, FAAP20, FAAP24, FABP3, FABP5, FABP5P3, FABP5P5, FADD, FADS1, FADS2, FADS3, FAF1, FAF2, FAHD1, FAHD2A, FALEC, FAM107B, FAM110A, FAM110D,
FAM111A, FAM111A-DT, FAM114A1, FAM114A2, FAM117A, FAM117B, FAM120A, FAM120AOS, FAM120B, FAM124A, FAM131A, FAM131B, FAM131B-AS2, FAM131C, FAM133B, FAM133GP, FAM13A, FAM13C, FAM149A, FAM149B1, FAM151B-DT, FAM156A, FAM157A, FAM157D, FAM161A,
FAM161B, FAM162A, FAM163B, FAM167A, FAM167B, FAM168A, FAM168B, FAM169A, FAM171A1, FAM171A2, FAM171B, FAM174A, FAM174A-DT, FAM174B, FAM177B, FAM178B, FAM184A, FAM186A, FAM187A, FAM193A, FAM193B, FAM199X, FAM204A, FAM209A, FAM20A,
FAM20C, FAM215A, FAM216A, FAM217B, FAM218A, FAM219B, FAM21EP, FAM220A, FAM221A, FAM222A, FAM222B, FAM225A, FAM225B, FAM227A, FAM227B, FAM228B, FAM229A, FAM229B, FAM234A, FAM234B, FAM237B, FAM241A, FAM241B, FAM24B, FAM27B,
FAM3C, FAM43A, FAM47E, FAM47E-STBD1, FAM50B, FAM53B, FAM66B, FAM66C, FAM76A, FAM76B, FAM78A, FAM81A, FAM86B3P, FAM86C2P, FAM86EP, FAM86JP, FAM86KP, FAM89A, FAM89B, FAM8A1, FAM91A1, FAM9B, FAN1, FANCA, FANCB,
FANCD2, FANCE, FANCG, FANCI, FANCL, FANK1, FANK1-AS1, FAR1, FAR2, FAR2-AS1, FAR2P2, FAR2P3, FARP1, FARP2, FARS2, FARS2-AS1, FARS2-AS2, FARSA, FARSA-AS1, FARSB, FAS, FASN, FASTK, FASTKD1, FASTKD2,
FASTKD4, FASTKD5, FAT1, FAT3, FAT4, FAU, FAUP4, FAXC, FAXDC2, FBF1, FBH1, FBL, FBLIM1, FBLN1, FBLN2, FBLN5, FBN1, FBP1, FBRS, FBRSL1, FBXL12, FBXL13, FBXL14, FBXL15, FBXL18,
FBXL19, FBXL2, FBXL20, FBXL3, FBXL5, FBXL6, FBXL7, FBXL8, FBXL9P, FBXO11, FBXO15, FBXO16, FBXO17, FBXO2, FBXO21, FBXO22, FBXO24, FBXO25, FBXO27, FBXO28, FBXO3, FBXO30, FBXO31, FBXO32, FBXO33,
FBXO34, FBXO34-AS1, FBXO36, FBXO38, FBXO39, FBXO4, FBXO41, FBXO42, FBXO43, FBXO44, FBXO46, FBXO48, FBXO5, FBXO6, FBXO7, FBXO8, FBXO9, FBXW11, FBXW2, FBXW5, FBXW7, FBXW8, FBXW9, FCAMR, FCAR,
FCER1G, FCF1, FCF1P4, FCGR2A, FCGR3A, FCGRT, FCHO1, FCHO2, FCHSD2, FCMR, FCN1, FCRL2, FCRL3-AS1, FCRLA, FCRLB, FCSK, FDFT1, FDPS, FDX2, FDXACB1, FDXR, FEM1A, FEM1B, FEN1, FENDRR,
FER, FER1L4, FERMT2, FERMT3, FERRY3, FES, FEZ2, FFAR2, FFAR3, FGA, FGD1, FGD2, FGD4, FGD6, FGF1, FGF11, FGF12, FGF12-AS1, FGF13, FGF14, FGF14-AS2, FGF18, FGF19, FGF7, FGF8,
FGF9, FGFBP2, FGFBP3, FGFR1, FGFR1OP2, FGFR2, FGFR3P6, FGFR4, FGFRL1, FGGY, FGL2, FGR, FH, FHAD1, FHDC1, FHIP1A, FHIP1A-DT, FHIP1B, FHIP2A, FHIP2B, FHIT, FHL1, FHL1P1, FHL2, FHOD3,
FIBCD1, FIBP, FICD, FIG4, FIGN, FIGNL1, FILIP1L, FIP1L1, FIRRE, FIRRM, FIS1, FITM2, FIZ1, FJX1, FKBP10, FKBP11, FKBP15, FKBP1A, FKBP1B, FKBP2, FKBP3, FKBP4, FKBP5, FKBP7, FKBP8,
FKBP9, FKBP9P1, FKBPL, FKRP, FKTN, FKTN-AS1, FLAD1, FLCN, FLG-AS1, FLI1, FLII, FLJ13224, FLJ30679, FLJ33534, FLJ38576, FLNA, FLNB, FLNC, FLNC-AS1, FLOT1, FLOT2, FLRT2, FLRT3, FLT1, FLT1P1,
FLT3, FLT3LG, FLT4, FLVCR1, FLVCR1-DT, FLVCR2, FLYWCH1, FLYWCH2, FMC1, FMC1-LUC7L2, FMN1, FMNL1, FMNL2, FMNL3, FMO4, FMO5, FMO9P, FMOD, FMR1-AS1, FN1, FN3K, FNBP1, FNBP1L, FNDC1, FNDC11,
FNDC3A, FNDC3B, FNDC4, FNDC5, FNDC7, FNIP1, FNIP2, FNTA, FNTB, FO704657.1, FOCAD, FOLH1, FOLR1, FOS, FOSB, FOSL1, FOSL2, FOSL2-AS1, FOXA1, FOXA2, FOXA3, FOXC1, FOXC2, FOXD1, FOXD3,
FOXD3-AS1, FOXF1, FOXJ3, FOXK1, FOXK2, FOXL1, FOXL2NB, FOXM1, FOXN1, FOXN2, FOXN3, FOXN3-AS1, FOXN4, FOXO1, FOXO3, FOXO4, FOXP1, FOXP4, FOXP4-AS1, FOXRED1, FOXRED2, FP565171.1, FPGS, FPR1, FPR2,
FRA10AC1, FRAS1, FRAT1, FRAT2, FREM1, FRG1, FRG1-DT, FRG1BP, FRG1CP, FRG1HP, FRK, FRMD3, FRMD4A, FRMD4B, FRMD5, FRMD6, FRMD6-AS1, FRMD8, FRMPD1, FRMPD2, FRMPD4, FRRS1, FRS2, FRS3, FRY,
FRYL, FSCN1, FSCN2, FSCN3, FSD1L, FSD2, FSIP1, FSIP2, FST, FSTL3, FSTL5, FTCD, FTCDNL1, FTH1, FTL, FTSJ1, FTSJ3, FTX, FUBP1, FUCA1, FUCA2, FUNDC1, FUNDC2, FUOM, FURIN,
FUS, FUT4, FUT8, FUZ, FXN, FXR1, FXR2, FXYD2, FXYD3, FXYD5, FXYD6, FXYD6-AS1, FXYD6-FXYD2, FXYD7, FYB1, FYCO1, FYN, FYRD1, FYTTD1, FZD1, FZD2, FZD3, FZD4, FZD4-DT, FZD5,
FZD6, FZD8, FZD9, FZR1, G0S2, G2E3, G3BP1, G3BP2, G6PC3, G6PD, GAA, GAB1, GAB2, GAB3, GABARAP, GABARAPL1, GABBR1, GABBR2, GABPA, GABPB1, GABPB2, GABRA2, GABRA3, GABRA4, GABRA5,
GABRA6, GABRB2, GABRB3, GABRE, GABRP, GAD1, GADD45A, GADD45B, GADD45G, GADD45GIP1, GADL1, GAK, GAL3ST1, GALC, GALE, GALK1, GALK2, GALM, GALNS, GALNT1, GALNT10, GALNT11, GALNT12, GALNT14, GALNT16,
GALNT18, GALNT2, GALNT3, GALNT4, GALNT6, GALNT7, GALNT7-DT, GALNT8, GALNT9, GALNTL5, GALR1, GALT, GAMT, GAN, GANAB, GAPDH, GAPDHP16, GAPDHP50, GAPVD1, GAR1, GAR1-DT, GAREM1, GAREM2, GARIN5A, GARNL3,
GARRE1, GARS1, GART, GAS1, GAS1RR, GAS2, GAS2L1, GAS2L3, GAS5, GAS6, GAS6-DT, GAS7, GASK1B, GASK1B-AS1, GATA2, GATA3, GATA3-AS1, GATA4, GATA6, GATA6-AS1, GATAD1, GATAD2A, GATAD2B, GATB, GATC,
GATD1-DT, GATM, GBA1, GBA1LP, GBA2, GBE1, GBF1, GBP1, GBP2, GBP3, GBP4, GBP5, GBP6, GBX1, GBX2, GCA, GCAWKR, GCC1, GCC2-AS1, GCDH, GCFC2, GCGR, GCH1, GCHFR, GCLC,
GCLM, GCNT1, GCNT2, GCNT2P1, GCNT3, GCOM1, GCSAM, GDA, GDAP1, GDE1, GDF15, GDF5, GDF6, GDF9, GDI1, GDI2, GDNF, GDPD1, GDPD2, GDPD4, GDPD5, GDPGP1, GEM, GEMIN2, GEMIN4,
GEMIN6, GEMIN7, GEMIN8, GET1, GET4, GFAP, GFER, GFI1, GFI1B, GFM1, GFM2, GFOD1, GFOD2, GFPT2, GFRA1, GFRA2, GFUS, GGA1, GGA2, GGA3, GGACT, GGCT, GGCTP1, GGCX, GGNBP2,
GGPS1, GGT1, GGT7, GH1, GH2, GHITM, GHR, GHRHR, GHRLOS, GID4, GID8, GIGYF1, GIGYF2, GIHCG, GIMAP1, GIMAP1-GIMAP5, GIMAP2, GIMAP4, GIMAP5, GIMAP6, GIMAP7, GIN1, GINM1, GINS1, GINS2,
GINS3, GINS4, GIPC1, GIPC2, GIRGL, GIT1, GIT2, GJA1, GJB2, GJC1, GJC3, GK, GK5, GLA, GLB1, GLB1L, GLB1L2, GLCCI1, GLCE, GLDC, GLDN, GLG1, GLI1, GLI2, GLI3,
GLI4, GLIDR, GLIPR1, GLIPR1L1, GLIPR1L2, GLIPR2, GLIS2, GLIS2-AS1, GLIS3, GLMN, GLMP, GLO1, GLOD4, GLOD5, GLRA1, GLRA2, GLRA3, GLRB, GLRX, GLRX2, GLRX3, GLS, GLT8D1, GLT8D2, GLTC1,
GLTP, GLUD1, GLUD1P2, GLUD1P3, GLUD2, GLUL, GLYATL1-AS1, GLYCTK, GLYR1, GM2A, GMCL1, GMDS, GMEB1, GMEB2, GMFB, GMFG, GMIP, GMNC, GMNN, GMPR2, GMPS, GNA12, GNA13, GNA14-AS1, GNA15,
GNA15-DT, GNAI1, GNAI2, GNAI3, GNAL, GNAO1, GNAQ, GNAS, GNAT1, GNB1, GNB1-DT, GNB1L, GNB2, GNB4, GNB5, GNE, GNG11, GNG2, GNG5, GNGT2, GNL1, GNL2, GNL3, GNLY, GNMT,
GNPDA1, GNPDA2, GNPNAT1, GNPTAB, GNPTG, GNRHR2, GNS, GOLGA1, GOLGA3, GOLGA4, GOLGA4-AS1, GOLGA5, GOLGA6A, GOLGA6L22, GOLGA6L24, GOLGA6L25, GOLGA6L6, GOLGA7B, GOLGA7B-DT, GOLGA8B, GOLIM4, GOLM1, GOLM2, GOLPH3, GOLT1A,
GOLT1B, GON4L, GON7, GOPC, GORAB, GORAB-AS1, GORASP1, GORASP2, GOSR1, GOSR2, GOT1, GOT1-DT, GOT2, GPAA1, GPALPP1, GPAM, GPANK1, GPAT3, GPAT4, GPATCH3, GPATCH8, GPBP1, GPBP1L1, GPC1, GPC1-AS1,
GPC2, GPC4, GPC6, GPCPD1, GPD1L, GPD2, GPER1, GPHN, GPHRA, GPHRB, GPI, GPKOW, GPLD1, GPM6A, GPN1, GPN2, GPN3, GPNMB, GPR107, GPR108, GPR132, GPR137, GPR137B, GPR137C, GPR141,
GPR143, GPR146, GPR149, GPR156, GPR157, GPR158, GPR160, GPR161, GPR162, GPR17, GPR18, GPR183, GPR19, GPR3, GPR35, GPR37, GPR37L1, GPR39, GPR4, GPR6, GPR63, GPR75, GPR75-ASB3, GPR85, GPR87,
GPRASP3, GPRC5A, GPRC5B, GPRC5C, GPRC5D-AS1, GPRIN1, GPRIN3, GPS2, GPSM2, GPSM3, GPT2, GPX1, GPX3, GPX4, GPX7, GPX8, GRAMD1A, GRAMD1B, GRAMD1C, GRAMD2B, GRAMD4, GRAP2, GRASLND, GRB10, GRB2,
GRB7, GREB1, GREB1L, GREB1L-DT, GRHL1, GRHL2, GRHL2-DT, GRHL3, GRHPR, GRIA2, GRIA4, GRID1, GRID1-AS2, GRID2, GRIFIN, GRIK1-AS3, GRIK4, GRIN2A, GRIN2B, GRIN2C, GRIN3A, GRIN3B, GRINA, GRIPAP1, GRK2,
GRK3, GRK3-AS1, GRK4, GRK5, GRK6, GRM1, GRM2, GRM7-AS3, GRM8, GRN, GRPEL1, GRPEL2, GRPR, GRSF1, GRWD1, GS1-24F4.2, GSAP, GSDMA, GSDMB, GSDMD, GSDME, GSE1, GSEC, GSG1, GSG1L,
GSK3A, GSK3B, GSK3B-DT, GSKIP, GSN, GSN-AS1, GSPT1, GSR, GSS, GSTA4, GSTCD, GSTK1, GSTM1, GSTM2, GSTM3, GSTM4, GSTO1, GSTO2, GSTO3P, GSTP1, GSTZ1, GSX1, GTF2A1, GTF2A1-AS1, GTF2A2,
GTF2B, GTF2E1, GTF2E2, GTF2F1, GTF2F2, GTF2H1, GTF2H2C, GTF2H3, GTF2H4, GTF2I, GTF2IP12, GTF2IP4, GTF2IRD1, GTF2IRD1P1, GTF2IRD2B, GTF3A, GTF3C1, GTF3C2, GTF3C2-AS2, GTF3C3, GTF3C4, GTF3C5, GTF3C6, GTPBP1, GTPBP2,
GTPBP3, GTPBP4, GTSE1, GTSE1-DT, GTSF1, GUCA2A, GUCD1, GUCY1A1, GUCY1B1, GUCY1B2, GUK1, GULP1, GUSB, GUSBP1, GUSBP11, GUSBP2, GUSBP5, GVQW3, GXYLT1, GXYLT1P7, GYG1, GYPC, GYS1, GZF1, H1-10,
H1-2, H1-9P, H2AC10P, H2AC11, H2AC12, H2AC13, H2AC15, H2AC17, H2AC20, H2AC21, H2AC25, H2AC6, H2AC7, H2AC8, H2AJ, H2AL3, H2AX, H2AZ1, H2AZ2, H2AZ2-DT, H2BC10, H2BC11, H2BC12, H2BC15, H2BC17,
H2BC18, H2BC21, H2BC26, H2BC4, H2BC5, H2BC6, H2BC7, H2BC8, H2BC9, H3-3A, H3-3B, H3C12, H3C4, H3C6, H3C7, H3C8, H3C9P, H3P1, H3P15, H3P32, H3P41, H3P42, H3P43, H3P9, H4C1,
H4C11, H4C12, H4C13, H4C16, H4C2, H4C4, H4C5, H4C6, H4C8, H6PD, HAAO, HACD1, HACD2, HACD4, HACE1, HACL1, HACL2, HADHA, HADHB, HAGH, HAGHL, HAGLR, HAL, HAMP, HAPLN1,
HAPLN2, HAPSTR1, HAPSTR2, HARBI1, HARS1, HARS2, HAS1, HAS2-AS1, HAS3, HASPIN, HAUS2, HAUS3, HAUS4, HAUS5, HAUS5-DT, HAUS6, HAUS7, HAUS8, HAVCR2, HAX1, HBEGF, HBP1, HBQ1, HBS1L, HCAR2,
HCAR3, HCCAT5, HCCS, HCCS-DT, HCFC1, HCFC1-AS1, HCFC1R1, HCFC2, HCG15, HCG18, HCG20, HCG25, HCG27, HCG9, HCK, HCLS1, HCN1, HCN3, HCP5, HCRTR1, HDAC1, HDAC10, HDAC11, HDAC2, HDAC4,
HDAC4-AS1, HDAC5, HDAC6, HDAC7, HDAC8, HDAC9, HDDC3, HDGF, HDGFL2, HDGFL3, HDHD3, HDHD5, HDHD5-AS1, HDIP1, HDLBP, HEATR1, HEATR3, HEATR5A, HEATR5A-DT, HEBP1, HEBP2, HECA, HECTD1, HECTD2, HECTD4,
HECW1, HECW2, HEG1, HEIH, HELB, HELQ, HELZ, HELZ2, HEMK1, HEMK2, HENMT1, HERC1, HERC2, HERC2P3, HERC3, HERC4, HERC5, HERC6, HERPUD1, HES1, HES4, HES6, HEXA, HEXA-AS1, HEXB,
HEXD, HEXIM1, HEXIM2, HEY1, HEYL, HFM1, HGD, HGF, HGFAC, HGH1, HGS, HHAT, HHATL, HHATL-AS1, HHEX, HHIP, HHIP-AS1, HHIPL2, HIBADH, HIBCH, HIC1, HID1, HIF1A, HIF1A-AS3, HIF1AN,
HIF3A, HIGD1C, HIGD2B, HIKESHI, HILPDA, HILPDA-AS1, HINFP, HINT1, HINT2, HINT3, HIP1, HIP1R, HIPK1, HIPK1-AS1, HIPK2, HIPK3, HIRA, HIRIP3, HIST1H3C, HIVEP1, HIVEP2, HIVEP3, HJV, HK1, HK2,
HK2-DT, HLA-A, HLA-B, HLA-C, HLA-DMA, HLA-DMB, HLA-DPA1, HLA-DPB1, HLA-DQA1, HLA-DRA, HLA-DRB1, HLA-DRB6, HLA-E, HLA-F, HLA-F-AS1, HLA-G, HLA-L, HLA-V, HLCS, HLCS-AS1, HLF, HLTF-AS1, HLX, HLX-AS1, HM13,
HM13-AS1, HM13-IT1, HMBOX1, HMBS, HMCES, HMCN1, HMG20A, HMG20B, HMGA1, HMGA2, HMGB1, HMGB1P36, HMGB1P50, HMGB2, HMGB3P22, HMGB3P27, HMGCL, HMGCLL1, HMGCR, HMGCS1, HMGN1, HMGN1P6, HMGN2, HMGN3, HMGN3-AS1,
HMGN4, HMGN5, HMGXB3, HMGXB4, HMMR, HMOX1, HMOX2, HMSD, HNMT, HNRNPA1, HNRNPA2B1, HNRNPA3, HNRNPAB, HNRNPC, HNRNPD, HNRNPDL, HNRNPF, HNRNPH1, HNRNPH2, HNRNPH3, HNRNPK, HNRNPL, HNRNPLL, HNRNPM, HNRNPR,
HNRNPU, HNRNPUL1, HOMER1, HOMER2, HOMER3, HOMEZ, HOOK2, HOOK3, HOTAIRM1, HOXA1, HOXA10-AS, HOXA10-HOXA9, HOXA13, HOXA4, HOXA5, HOXA6, HOXA7, HOXB-AS3, HOXB3, HOXB5, HOXB6, HOXB7, HOXC10, HOXC4, HOXC5,
HOXC8, HOXD1, HOXD10, HOXD3, HOXD8, HP, HP1BP3, HPCA, HPCAL1, HPF1, HPGD, HPS1, HPS3, HPS4, HPS5, HPS6, HPSE, HPX, HRCT1, HRH1, HRH2, HRH3, HRK, HROB, HS1BP3,
HS3ST1, HS3ST2, HS3ST3B1, HS3ST5, HS6ST1, HS6ST3, HSBP1L1, HSCB, HSD11B1, HSD11B1-AS1, HSD11B1L, HSD11B2, HSD17B1, HSD17B11, HSD17B12, HSD17B14, HSD17B2, HSD17B3-AS1, HSD17B4, HSD17B6, HSD17B7, HSD3B7, HSD52, HSDL1, HSDL2,
HSF1, HSF2BP, HSH2D, HSP90AA1, HSP90AB1, HSP90B1, HSPA12A, HSPA14, HSPA1A, HSPA1B, HSPA1L, HSPA2, HSPA2-AS1, HSPA4, HSPA5, HSPA5-DT, HSPA6, HSPA8, HSPA9, HSPB1, HSPB6, HSPB8, HSPB9, HSPBAP1, HSPBP1,
HSPD1, HSPE1, HSPE1-MOB4, HSPG2, HTATSF1, HTD2, HTR1A, HTR1D, HTR1E, HTR3A, HTR5A, HTR6, HTR7, HTR7P1, HTRA1, HTRA2, HUS1, HUWE1, HVCN1, HYAL2, HYAL3, HYCC1, HYCC2, HYMAI, HYOU1,
HYPK, IAH1, IARS1, IARS2, IBA57, IBA57-DT, ICA1L, ICAM1, ICAM2, ICE1, ICE2, ID1, ID2, ID2-AS1, ID3, IDE, IDH1, IDH1-AS1, IDH2, IDH3A, IDH3B, IDH3G, IDI1, IDI2-AS1, IDO1,
IDS, IDUA, IER2, IER3IP1, IER5, IER5L, IFFO1, IFFO2, IFI16, IFI27L1, IFI27L2, IFI30, IFI35, IFI6, IFIH1, IFIT1, IFIT2, IFIT3, IFIT5, IFITM10, IFITM2, IFITM3, IFITM5, IFNAR1, IFNAR2,
IFNB1, IFNWP19, IFRD1, IFRD2, IFT122, IFT140, IFT172, IFT20, IFT22, IFT25, IFT38, IFT43, IFT46, IFT52, IFT54, IFT56, IFT57, IFT74, IFT74-AS1, IFT80, IFT81, IFT88, IFTAP, IGBP1, IGDCC4,
IGF1, IGF1R, IGF2BP2, IGF2BP3, IGF2R, IGFBP3, IGFBP6, IGFBP7, IGFL4, IGFLR1, IGHG3, IGHMBP2, IGHV1-24, IGHV1-3, IGHV1-46, IGHV3-63, IGHV6-1, IGHV7-27, IGHV7-34-1, IGHV7-81, IGHVIII-38-1, IGKC, IGKV6-21, IGKV6D-41, IGLV1-36,
IGLV1-40, IGLV1-41, IGLV1-44, IGLV1-47, IGLV1-51, IGLV11-55, IGLV3-19, IGLV3-21, IGLV3-32, IGLV4-3, IGLV4-69, IGLV6-57, IGLV9-49, IGLVV-66, IGSF11, IGSF21, IGSF9, IK, IKBIP, IKBKB, IKBKB-DT, IKBKE, IKBKG, IKZF1, IKZF2,
IKZF3, IKZF4, IKZF5, IL10, IL10RA, IL10RB, IL11, IL11RA, IL12A, IL12A-AS1, IL12B, IL12RB1, IL13, IL13RA2, IL15, IL15RA, IL16, IL17C, IL17D, IL17RA, IL17RC, IL17RD, IL17RE, IL17REL, IL18,
IL18BP, IL18R1, IL19, IL1A, IL1B, IL1R1, IL1R2, IL1RAP, IL1RAPL1, IL1RAPL2, IL1RN, IL20, IL20RA, IL21R, IL23A, IL23R, IL27, IL27RA, IL2RA, IL2RB, IL31RA, IL33R, IL34, IL3RA, IL40,
IL4I1, IL4R, IL5, IL5RA, IL6, IL6-AS1, IL6R, IL6R-AS1, IL6ST, IL6ST-DT, IL7, IL7R, IL9, ILDR2, ILF2, ILF3, ILF3-DT, ILK, ILRUN, ILRUN-AS1, IMMP2L, IMMT, IMP3, IMP4, IMPA1,
IMPA2, IMPACT, IMPDH1, IMPDH2, IMPG1, INAVA, INCA1, INF2, ING1, ING2, ING2-DT, ING3, ING4, ING5, INGX, INHA, INHBA, INHBA-AS1, INIP, INKA1, INKA2, INKA2-AS1, INO80, INO80B, INO80B-WBP1,
INO80C, INO80D, INO80E, INPP4A, INPP4B, INPP5A, INPP5B, INPP5D, INPP5E, INPP5F, INPP5K, INPPL1, INSIG1, INSIG1-DT, INSL6, INSM2, INSR, INSRR, INSYN2A, INSYN2B, INTS1, INTS10, INTS12, INTS13, INTS14,
INTS15, INTS2, INTS3, INTS4, INTS5, INTS6, INTS6-AS1, INTS7, INTS8, INTS9, INTU, INVS, IP6K1, IP6K2, IPO11, IPO13, IPO4, IPO5, IPO7, IPO8, IPO9, IPO9-AS1, IQANK1, IQCC, IQCE,
IQCH, IQCH-AS1, IQCK, IQCM, IQCN, IQGAP1, IQGAP2, IQGAP3, IQSEC1, IQSEC3, IQSEC3P2, IRAG1, IRAG1-AS1, IRAG2, IRAK1, IRAK1BP1, IRAK2, IRAK3, IRAK4, IREB2, IRF1, IRF2, IRF2-DT, IRF2BP2, IRF2BPL,
IRF3, IRF4, IRF5, IRF6, IRF7, IRF8, IRF9, IRGQ, IRS1, IRS2, IRX3, IRX5, IRX6, ISCA1, ISCA2, ISCU, ISG15, ISG20, ISG20L2, ISL2, ISLR2, ISM1, ISM2, ISOC1, IST1,
ISY1, ISY1-RAB43, ITCH, ITFG1, ITFG2-AS1, ITGA1, ITGA10, ITGA11, ITGA2B, ITGA3, ITGA4, ITGA5, ITGA6, ITGA7, ITGA8, ITGA9, ITGA9-AS1, ITGAE, ITGAL, ITGAM, ITGAV, ITGAX, ITGB1, ITGB1-DT, ITGB1BP1,
ITGB2, ITGB2-AS1, ITGB3, ITGB3BP, ITGB4, ITGB5, ITGB7, ITGB8, ITGB8-AS1, ITIH4, ITIH5, ITK, ITLN2, ITM2A, ITM2B, ITM2C, ITPK1, ITPKA, ITPKB, ITPKB-IT1, ITPKC, ITPR1, ITPR1-DT, ITPR2, ITPRID2,
ITPRIP, ITPRIPL2, ITSN1, ITSN2, IVD, IVL, IVNS1ABP, IWS1, IZUMO4, JADE1, JADE2, JAG1, JAG2, JAGN1, JAK1, JAK2, JAK3, JAKMIP1-DT, JAKMIP2, JAKMIP2-AS1, JAKMIP3, JAM3, JARID2, JARID2-AS1, JAZF1,
JDP2, JKAMP, JMJD1C, JMJD1C-AS1, JMJD4, JMJD6, JMJD7, JMJD7-PLA2G4B, JMJD8, JMY, JOSD1, JOSD2, JPH1, JPH3, JPT1, JPT2, JPX, JRK, JRKL, JSRP1, JTB, JTB-DT, JUN, JUNB, JUND,
JUP, KALRN, KANK1, KANK1-AS1, KANK2, KANSL1, KANSL1-AS1, KANSL1L, KANSL2, KANSL3, KANTR, KARS1, KAT14, KAT2A, KAT2B, KAT5, KAT6A, KAT6B, KAT7, KAT8, KATNA1, KATNAL2, KATNB1, KATNBL1, KATNIP,
KAZALD1, KAZALD1-DT, KBTBD11, KBTBD11-AS1, KBTBD11-OT1, KBTBD2, KBTBD3, KBTBD4, KBTBD6, KBTBD6-DT, KBTBD7, KBTBD8, KCMF1, KCNA3, KCNAB1, KCNAB2, KCNB1, KCNC1, KCNC2, KCNC3, KCNC4-DT, KCND1, KCND2, KCNE1, KCNF1,
KCNG3, KCNH1, KCNH2, KCNH4, KCNH5, KCNH6, KCNIP1, KCNIP1-OT1, KCNIP2, KCNIP2-AS1, KCNIP3, KCNIP4, KCNJ11, KCNJ12, KCNJ2, KCNJ2-AS1, KCNJ4, KCNJ5, KCNJ5-AS1, KCNJ6, KCNK1, KCNK12, KCNK4-CATSPERZ, KCNK5, KCNK6,
KCNK7, KCNK9, KCNMA1, KCNMB1, KCNMB4, KCNN3, KCNN4, KCNQ1, KCNQ1OT1, KCNQ2, KCNS1, KCNS2, KCNS3, KCNT1, KCNV1, KCP, KCTD1, KCTD10, KCTD11, KCTD12, KCTD13, KCTD14, KCTD15, KCTD16, KCTD17,
KCTD18, KCTD19, KCTD2, KCTD20, KCTD21, KCTD21-AS1, KCTD4, KCTD5, KCTD6, KCTD7, KCTD8, KCTD9, KDELR1, KDELR2, KDELR3, KDF1, KDM1A, KDM1B, KDM2A, KDM2B, KDM3A, KDM3B, KDM4A, KDM4C, KDM4D,
KDM5A, KDM5B, KDM5C, KDM6A, KDM6B, KDM7A, KDM7A-DT, KDM8, KDSR, KDSR-DT, KEAP1, KGD4, KHDC1, KHDC1-AS1, KHDC4, KHDRBS1, KHDRBS3, KHK, KHNYN, KHSRP, KIAA0040, KIAA0232, KIAA0319, KIAA0319L, KIAA0513,
KIAA0586, KIAA0753, KIAA0825, KIAA0930, KIAA1143, KIAA1191, KIAA1191P1, KIAA1191P2, KIAA1328, KIAA1549, KIAA1586, KIAA1671, KIAA1755, KIAA1958, KIAA2012, KIAA2013, KICS2, KIDINS220, KIF13A, KIF13B, KIF14, KIF15, KIF16B, KIF18B, KIF1A,
KIF1B, KIF1C, KIF20B, KIF21A, KIF22, KIF23, KIF23-AS1, KIF26A, KIF26B, KIF2A, KIF2C, KIF3A, KIF3B, KIF3C, KIF5C, KIF6, KIF7, KIF9, KIFAP3, KIFBP, KIFC1, KIFC2, KIFC3, KILH, KIN,
KIR3DX1, KIRREL1, KIRREL3, KIRREL3-AS3, KITLG, KIZ, KLC1, KLC2, KLC4, KLF10, KLF11, KLF13, KLF16, KLF2, KLF2-DT, KLF2P2, KLF3, KLF4, KLF5, KLF6, KLF7, KLHDC1, KLHDC10, KLHDC2, KLHDC3,
KLHDC4, KLHDC8B, KLHDC9, KLHL11, KLHL12, KLHL13, KLHL17, KLHL18, KLHL2, KLHL20, KLHL21, KLHL22, KLHL24, KLHL25, KLHL26, KLHL27, KLHL28, KLHL3, KLHL32, KLHL35, KLHL36, KLHL4, KLHL42, KLHL5, KLHL6,
KLHL7, KLHL8, KLHL9, KLK10, KLK2, KLK5, KLK6, KLK9, KLKP1, KLLN, KLRC2, KLRC3, KLRG1, KLRK1, KMO, KMT2A, KMT2B, KMT2C, KMT2D, KMT2E, KMT5A, KMT5B, KMT5C, KNOP1, KNSTRN,
KNTC1, KPNA1, KPNA2, KPNA3, KPNA4, KPNA6, KPNA7, KPNB1, KPNB1-DT, KPTN, KRABD2, KRABD3, KRABD4, KRAS, KRCC1, KREMEN1, KRI1, KRIT1, KRR1, KRT10, KRT10-AS1, KRT15, KRT16, KRT17, KRT18,
KRT19, KRT222, KRT223P, KRT36, KRT5, KRT7, KRT7-AS, KRT8, KRT80, KRT8P12, KRT8P25, KRT8P3, KRTAP2-3, KRTAP2-4, KRTAP23-1, KRTAP4-5, KRTAP5-14P, KRTAP5-5, KRTAP5-8, KRTAP9-6, KRTCAP2, KRTCAP3, KRTDAP, KSR1, KSR2,
KTN1, KTN1-AS1, KXD1, KYAT1, KYNU, L1CAM, L2HGDH, L3HYPDH, L3MBTL1, L3MBTL3, L3MBTL4, LACC1, LACTB, LACTB2, LACTB2-AS1, LAD1, LAIR1, LAMA2, LAMA3, LAMA4, LAMA5, LAMA5-AS1, LAMB1, LAMB2, LAMB3,
LAMC1, LAMC2, LAMC3, LAMP1, LAMP2, LAMP3, LAMP5-AS1, LAMTOR1, LAMTOR2, LAMTOR5, LAMTOR5-AS1, LANCL2, LANCL3, LAP3, LAPTM4A, LAPTM4B, LAPTM5, LARGE1, LARGE2, LARP1, LARP1BP2, LARP4, LARP4B, LARP6, LARP7,
LARS1, LARS2, LAS1L, LASP1, LAT, LAT2, LATS2, LAX1, LBH, LBHD1, LBR, LBX2, LBX2-AS1, LCA5, LCA5L, LCDR, LCE1C, LCE3A, LCK, LCLAT1, LCMT1, LCMT1-AS1, LCN10, LCN15, LCN2,
LCN8, LCOR, LCORL, LCP1, LCP2, LCT-AS1, LDAF1, LDAH, LDB1, LDB2, LDC1P, LDHA, LDHB, LDHD, LDLR, LDLRAD2, LDLRAD3, LDLRAD4, LDLRAP1, LDOC1, LEF1, LEF1-AS1, LEFTY1, LEKR1, LEMD1,
LEMD1-DT, LEMD2, LEMD3, LENEP, LENG8, LENG8-AS1, LENG9, LEO1, LEPR, LEPROT, LEPROTL1, LETM1, LETM2, LETMD1, LFNG, LGALS1, LGALS2, LGALS3, LGALS8, LGALS9, LGALSL, LGI1, LGI4, LGMN, LGR4,
LGR6, LHB, LHCGR, LHFPL1, LHFPL2, LHFPL4, LHFPL5, LHFPL6, LHPP, LHX2, LHX3, LHX9, LIAS, LIAT1, LIFR, LIFR-AS1, LIG1, LIG3, LIG4, LILRA1, LILRA2, LILRA4, LILRA5, LILRA6, LILRB1,
LILRB2, LILRB3, LILRB4, LIMA1, LIMCH1, LIMD1, LIMD2, LIMK1, LIMK2, LIMS1, LIMS2, LIN28B-AS1, LIN37, LIN52, LIN54, LIN7A, LIN7B, LIN9, LINC-PINT, LINC00112, LINC00114, LINC00173, LINC00229, LINC00237, LINC00240,
LINC00244, LINC00254, LINC00327, LINC00330, LINC00339, LINC00347, LINC00365, LINC00426, LINC00460, LINC00462, LINC00466, LINC00467, LINC00471, LINC00472, LINC00473, LINC00479, LINC00494, LINC00513, LINC00536, LINC00574, LINC00578, LINC00589, LINC00602, LINC00605, LINC00607,
LINC00609, LINC00620, LINC00629, LINC00635, LINC00642, LINC00652, LINC00656, LINC00662, LINC00664, LINC00667, LINC00680, LINC00682, LINC00687, LINC00690, LINC00706, LINC00847, LINC00850, LINC00853, LINC00857, LINC00862, LINC00863, LINC00869, LINC00870, LINC00871, LINC00877,
LINC00881, LINC00885, LINC00886, LINC00910, LINC00921, LINC00922, LINC00926, LINC00933, LINC00937, LINC00940, LINC00957, LINC00960, LINC00964, LINC00973, LINC00996, LINC01010, LINC01011, LINC01013, LINC01018, LINC01074, LINC01089, LINC01091, LINC01098, LINC01104, LINC01111,
LINC01116, LINC01117, LINC01124, LINC01126, LINC01132, LINC01133, LINC01134, LINC01140, LINC01145, LINC01149, LINC01152, LINC01159, LINC01162, LINC01168, LINC01169, LINC01176, LINC01179, LINC01191, LINC01205, LINC01214, LINC01229, LINC01234, LINC01251, LINC01255, LINC01258
